# fumarate transport

Organism: Canis lupus familiaris
Source: Gene Ontology annotations
Aspect: biological process
Evidence codes: IBA biological aspect of ancestor; IEA electronic annotation

The directed movement of fumarate into, out of or within a cell, or between cells, by means of some agent such as a transporter or pore.

Genes annotated directly (2):
- SLC13A5 (solute carrier family 13 member 5): involved in, IBA; IEA
- SLC13A2 (solute carrier family 13 member 2): involved in, IBA; IEA

Identifier: GO:0015741
Parent terms: is a C4-dicarboxylate transport
